Organism: Homo sapiens
Source: Harmonizome dataset TargetScan Predicted Conserved microRNA Targets
Set type: microRNA
Association: target gene-microRNA associations predicted using conserved miRNA seed sequences
Measurement: association by computational motif search

Genes (21):
PHF13, RAB3A, DPYSL3, SSTR2, HOXA11, VCP, ATXN7L1, PDCD10, MARCKS, ARL4C, MYOD1, EIF4A2, EBF3, INHBB, TRIM2, ARID1A, BUB3, MIR1915HG, KIAA0930, CACNA1C, SRSF1

Gene list: hsa-miR-4790-5p
Link: http://www.targetscan.org/cgi-bin/targetscan/vert_70/targetscan.cgi?mirg=hsa-miR-4790-5p
